Relations of Homo sapiens MAML1 in MSigDB transcription factor motif sets, through Pathway Commons

MAML1 has its expression controlled by CDC5L; E2F1; FOXO4; MEF2A; PAX4; SOX9; SP3; SRY; STAT3.